Organism: Homo sapiens
Source: Enrichr library Rare Diseases GeneRIF Gene Lists
Set type: genes associated with a disease
Resource: https://www.ncbi.nlm.nih.gov/gene/about-generif

Genes (33):
MIR3138 CD99 LGALS3 LTA4H CLDN6 BAX DCX KIAA1549 BRAF TP53 MVP PTPN11 BCL2L1 MIR487B SV2A GPC3 MYB RTN4 CSPG4 ALOX5 NES NF1 MTOR CD34 EGFR
ATP1B2 IDH1 ALB FGFR1 FGFR3 OLIG2 BCL2 MIR1909

Gene list: Dysembryoplastic neuroepithelial tumor
